MP:0001666 abnormal intestinal absorption
Mus musculus, Enrichr library MGI Mammalian Phenotype 2017

Set type: genes associated with a phenotype

Genes (12):
- Rab8a (RAB8A, member RAS oncogene family)
- Drd2 (dopamine receptor D2)
- Slc34a3 (solute carrier family 34 (sodium phosphate), member 3)
- Phex (phosphate regulating endopeptidase homolog, X-linked)
- Gcnt3 (glucosaminyl (N-acetyl) transferase 3, mucin type)
- Treh (trehalase (brush-border membrane glycoprotein))
- Hsd17b4 (hydroxysteroid (17-beta) dehydrogenase 4)
- Cd36 (CD36 molecule)
- Clock (clock circadian regulator)
- Slc15a1 (solute carrier family 15 (oligopeptide transporter), member 1)
- Muc2 (mucin 2)
- Slc43a2 (solute carrier family 43, member 2)
